Organism: Rattus norvegicus
Source: Rat Genome Database disease ontology annotations
Evidence codes: ISO sequence orthology

Genes annotated directly (1):
- Lbr (lamin B receptor): ISO from OMIM; ISO from ClinVar PMID:18382993

Disease: PELGER-HUET ANOMALY WITH MILD SKELETAL ANOMALIES
A disease characterized by abnormal nuclear shape and chromatin organization in blood granulocytes (PHA), short stature, and mild skeletal anomalies.
Identifier: DOID:9009255
Synonyms: PHASK; REGRESSIVE SPONDYLOMETAPHYSEAL DYSPLASIA; rhizomelic skeletal dysplasia with or without Pelger-Huet anomaly; SKPHA
Parent terms: is a bone development disease; is a Pelger-Huet anomaly
